Organism: Drosophila melanogaster
Source: TFLink, small- and large-scale evidence

Targets (45):
- Cadps (Calcium-dependent secretion activator)
- PlexB (Plexin B)
- Ank (Ankyrin)
- myo (myoglianin)
- ey (eyeless)
- PlexA (Plexin A)
- ND-49 (NADH dehydrogenase (ubiquinone) 49 kDa subunit)
- MED26 (Mediator complex subunit 26)
- ATPsynbeta (ATP synthase, beta subunit)
- anne (anne boleyn)
- CG31998 (uncharacterized protein)
- RpS3A (Ribosomal protein S3A)
- Hcf (Host cell factor)
- Rad23 (Rad23)
- Zip102B (Zinc/iron regulated transporter-related protein 102B)
- Zyx (Zyxin)
- Kif3C (Kinesin family member 3C)
- 4E-T (eIF4E-Transporter)
- CG32017 (uncharacterized protein)
- CG11049-RE
- gw (gawky)
- CG11360 (uncharacterized protein)
- pan (pangolin)
- pho (pleiohomeotic)
- plexA-RB
- CG11076 (uncharacterized protein)
- ABCD
- CG32016-RC
- Ephrin (ephrin)
- Rnf11 (Ring finger protein 11)
- apolpp (apolipophorin)
- sv (shaven)
- Arl4 (ADP ribosylation factor-like 4)
- CaMKII (Calcium/calmodulin-dependent protein kinase II)
- Eph-RC
- Crk (Crk oncogene)
- Arf4 (ADP ribosylation factor 4)
- Eph (Eph receptor tyrosine kinase)
- fd102C (forkhead domain 102C)
- PMCA (plasma membrane calcium ATPase)
- Cals (Calsyntenin)
- Dyrk3 (Dual-specificity tyrosine phosphorylation-regulated kinase 3)
- CG31998-RA
- ci (cubitus interruptus)
- zfh2 (Zn finger homeodomain 2)

Transcription factor: Ice1 (Interacts with the C terminus of ELL 1)
